# NNT

Organism: Homo sapiens
Source: miEAA, miRTarBase mature

microRNAs (68):
hsa-miR-424-5p, hsa-miR-6758-3p, hsa-miR-1225-5p, hsa-miR-195-5p, hsa-miR-581, hsa-miR-6838-5p, hsa-miR-592, hsa-miR-1295b-5p, hsa-miR-335-5p, hsa-miR-511-5p, hsa-miR-4524a-5p, hsa-miR-34a-5p, hsa-miR-6830-3p, hsa-miR-15a-5p, hsa-miR-500a-5p, hsa-miR-1229-5p, hsa-miR-6715b-5p, hsa-miR-188-3p, hsa-miR-4789-3p, hsa-miR-103a-3p, hsa-miR-125a-5p, hsa-miR-4514, hsa-miR-16-5p, hsa-miR-3156-3p, hsa-miR-374b-5p,
hsa-miR-503-3p, hsa-miR-503-5p, hsa-miR-8485, hsa-miR-3130-5p, hsa-miR-4669, hsa-miR-6513-3p, hsa-miR-374a-5p, hsa-miR-4289, hsa-miR-4482-5p, hsa-miR-15b-5p, hsa-miR-216a-5p, hsa-miR-4711-3p, hsa-miR-7161-3p, hsa-miR-646, hsa-miR-1224-3p, hsa-miR-4255, hsa-miR-4524b-5p, hsa-miR-4269, hsa-miR-7156-5p, hsa-miR-125b-5p, hsa-miR-216b-5p, hsa-miR-107, hsa-miR-106b-5p, hsa-miR-1912-3p, hsa-miR-3121-5p,
hsa-miR-1305, hsa-miR-5582-5p, hsa-miR-6768-5p, hsa-miR-4742-5p, hsa-miR-3664-3p, hsa-miR-3657, hsa-miR-4672, hsa-miR-4518, hsa-miR-497-5p, hsa-miR-3691-3p, hsa-miR-1260b, hsa-miR-29b-3p, hsa-miR-2117, hsa-miR-1260a, hsa-miR-4273, hsa-miR-1266-5p, hsa-miR-4692, hsa-miR-501-5p
